# upregulation

Organism: Homo sapiens
Source: Harmonizome dataset GeneRIF Biological Term Annotations
Set type: biological term
Association: gene-biological term associations from literature-supported statements describing functions of genes
Measurement: association by literature curation

Genes (2126):
FOXO3, GRHL3, UNG, SLC16A4, NCR3, TNFRSF4, ACE2, GNA12, RARA, SCN5A, PDGFA, LAMB1, PALLD, CSK, MIR200B, WASF3, SPRED2, LARS2, IRF2, VIM, BNIP3, LCMT1, PLAU, ISYNA1, FCGR2B,
HPSE, IFI16, TNFAIP6, AMHR2, LAPTM4B, ATP2C1, HSPB8, SKIL, PDGFC, IFNA1, KRT23, KAT5, HDAC8, SP1, PHLDA2, ABCC2, SMAD1, RUVBL1, ETS1, IL13, CD200R1, ILK, GATA6, CHRDL1, PTGDS,
SMAD4, RAB27A, EEF1A2, HOXA7, NR1D1, SGK1, ARHGDIA, ELF4, NEWENTRY, PDLIM7, SAA1, GP1BB, GPX2, PSMA5, TNFRSF10C, GEMIN2, CRYZ, RAP1B, HMGA1, PHB1, COL1A1, RNF123, FOXC2, PDGFB, FGFR1,
FFAR2, PAK1, ADORA1, TXN, ZNHIT1, NSD2, SLC35C1, TSHR, IL6R, AQP8, GRP, PCSK9, LAIR1, RAB9A, PTK2B, A4GNT, ROBO1, CASP9, PRDX6, ENPP3, NTRK1, FBXO32, HDAC2, CTSB, SLC9A3,
SOD2, MIR182, SPP1, GABRA1, KLK10, GNL3, RAP1GAP, XBP1, TCF7L2, NPSR1, CLDN2, TRIM63, IL22, IL2RA, MIR374B, PDK4, WEE1, MX1, PTGER3, PDE2A, MIR29A, PROC, GSR, BMP7, EIF2A,
ALOX12, MTDH, PRKCI, SERPINA5, RB1, MVP, UTS2R, MIR15A, SPARC, CAPG, CREBBP, TLR6, CYP27A1, CCL21, PKM, NEU3, MIR20A, PAK4, PAX3, TNFRSF6B, RNF17, PSEN2, CCR5, GABARAP, CGA,
PCLAF, FOXA1, ANGPT1, ADK, TRPV2, RPA2, ICAM2, S100P, JAG2, PMPCB, TP53INP1, BGN, HMGA2, PTGES, AMER1, TBX2, MLC1, HSD11B1, UTRN, MYC, KCNE3, SURF1, CCL23, DPAGT1, RAC1,
SSB, ITGB7, PPME1, TGFA, SUV39H1, LILRB4, ODC1, NPPB, RBPJ, TNFRSF11B, ADIPOR1, ITGB6, DVL2, A2M, MUC4, MIR16-2, TRPV4, HP, PTCH1, HOXA@, BLVRA, MIR671, ALAS2, HOXB7, SRA1,
ITGA5, TSG101, MEN1, MAP3K2, PRSS2, SDC1, CELF2, MIR425, SRC, IL17RB, SLC39A8, IFNG, ENAH, MTOR, IGFBP3, CYSLTR1, PARK7, ERCC2, SCARB1, IL5, WNT3, S100A9, MMP14, HNRNPM, XIAP,
RGS4, SLC12A4, TFAP2A, SOX4, CDKN1A, CARD11, IL4I1, AURKA, IGF2, SCG2, NPC1, CNIH1, NUMB, NOD2, PGAM1, NCAM1, RPL19, FGF23, BDKRB2, DUOX2, TLR5, APOE, CCL2, DIO2, CCL3,
PRKD2, SCNN1A, TFR2, TLR2, TIMP2, PTGER2, ATG13, FNDC5, GRIA1, BUB1B, AR, PRNP, ENO1, SPTLC2, ASAH1, GH1, F7, LRATD1, ITGB4, TNFRSF14, MYH2, MYD88, BCL11B, BCL2, MKI67,
AMELX, SPRY1, MRTFA, PDK2, TAGLN, HOXA9, ARHGAP5, HTR1A, SLC23A1, CLEC7A, HAS3, LPAR3, GATA3, NR1H4, GDF9, C3, WNT9A, TNFSF14, PCNA, GPER1, IL33, SATB1, ELF3, PTPN1, CHUK,
PASK, CEACAM1, MIR27A, IFNAR1, CXCL12, AIF1, DPP8, ACVR1, MAP3K8, TXN2, LAT, HAS2, VDAC1, EOMES, S100B, CDKN2A, HDAC7, GJA3, PTGES2, BMP2, CTNNB1, TMBIM6, FABP4, HSPA5, CCN5,
MIR22, EDN1, CDC6, FGF8, TNFSF18, SLC26A2, GGA1, IRF1, S100A8, GP9, ETS2, SYVN1, SLC4A7, CFLAR, CD59, LTB4R2, MIR409, CX3CL1, FRS2, YWHAE, GAL, PIGF, NEU1, SLC1A5, MAFF,
CD226, SNCG, RAD9A, SMURF1, NDST1, APOA1, ZNF217, CXCL13, ATM, RAB5A, DICER1, NRP1, MAP2K2, ITGA9, PRL, VIPR2, PA2G4, KDR, STOX1, CXCL9, NDFIP1, MYO10, WNT10A, WBP1, SIAH2,
HSP90AA1, NOS3, P2RX7, TNFSF13, IKBKG, ETV4, SGMS1, TRIB3, TRPC1, CDK4, ATP5F1B, PRKAA2, WWTR1, FLG, YAP1, PPARGC1B, CTF1, CST2, ESRRB, RFC2, SMAD6, RBPMS2, NUPR1, SRI, CTNNA3,
CLEC10A, ALPL, KCMF1, MIR532, C9orf72, SMARCE1, CLDN1, EWSR1, SKP2, MIR630, BLID, TNF, ITGA6, PRDM1, CCNG1, YWHAB, ATP5PF, CCN2, BAG6, NOX4, CASR, CNR1, CADM1, COMT, PANX1,
ETV6, STRAP, NFATC1, HCN4, STAR, CSTA, PPP2CA, PRF1, RETNLB, GCH1, DLC1, SLC6A4, NKX3-1, MIR520D, KCNQ1, SRSF6, CKS1B, IL4, DEFB103B, CIAPIN1, SOCS3, CACNA1H, NAIP, OTUD7B, LEPR,
IFI6, IL1RN, FOSB, PDE4A, AMH, DKK1, CDH17, LAMA3, FHL2, MEF2C, CD276, MMP13, FOXM1, SOX2, MIR130A, CD40, NGF, CLIC1, NEDD8, SELPLG, LCAT, MIR573, CDH1, SLC5A1, MAPK3,
MLLT11, HOXC9, FGFBP1, MIR375, ROCK2, IGF1R, RLN1, PTK2, GATA2, HOTAIR, CD244, SNX25, CCN3, MIR17HG, PTPRJ, SLC9A2, ATF3, EPCAM, TGM2, HIVEP3, UCA1, STOM, GEMIN4, FOXD3, ERCC3,
RIGI, MMP9, NEU4, KNG1, DNASE2, ANGPTL4, LDLR, HSP90AB1, CREM, SP3, GATA5, NUCLEOLIN, TERT, CTNNBIP1, CNIH3, BRS3, UBE2I, EGF, CRISP3, DNAJC9, SDC4, MIR181B1, PRDX3, MIR145, HRK,
CD81, SRD5A1, EPHB2, MIR199B, TRAP1, MGAT4A, GP6, MIR125B1, BCL2L1, KIF2C, NOG, TNFAIP3, MIR223, L1CAM, IGF1, THEMIS2, YBX1, SPI1, DBN1, MAPKAPK2, KCNMA1, PLIN2, EEF1A1, PTHLH, DNAJC3,
ITGA11, IL3, ATG5, IL7R, SERPINB4, CAST, TNFSF10, TLR3, B4GALNT3, TOP2B, HFE, NOS1, CDX2, BAALC, IKBKE, CLEC4M, GPR15, FGF21, RARRES2, ITGA2B, ANGPTL2, GNRH2, MLH1, HPSE2, CCL26,
HMGCS2, CTNNAL1, FSCN1, NFKB1, CBL, XPC, ESR2, TSPAN1, RELA, RPS6KB2, OSTC, DEFA3, WNT3A, ABCG5, MIR1271, AKT1S1, RHOA, PTPRC, MAPK14, MDM2, ISG15, VCAN, FADS1, ITGB2, ACER2,
VMP1, HSPA1A, KIR2DL4, JUND, PITX2, PIAS2, GSTA4, PKD1, GRN, HTRA1, CLIP1, MITF, MIR144, HMBS, F13A1, IDH1, COL10A1, IDO1, NOX5, SNRPE, IGFBP1, SLC1A2, CD69, FLI1, SLC38A2,
SLC12A5, KDM4B, TRAF3, PPARG, S100A6, ABCC3, MIR23A, IKZF1, ZFPM1, MMP7, COL2A1, B2M, ACE, UGT2B15, KIR3DL1, KLRK1, TSC22D1, PTPA, CCL20, GABRA2, MIR16-1, H19, LPAR2, GAPDH, DIDO1,
ALDH2, CUL4B, PDX1, MACC1, PLA2G7, ERCC1, FDFT1, SCN9A, MICA, CNIH2, ADIPOR2, IMPA1, ERBB2, LILRB2, GNA15, SOX7, RYR3, SOX21, MIR92A1, CD200, HSPA4, JUN, MMP3, KRT19, SHH,
TMSB4X, HMMR, HTRA3, CCR6, ADAM12, KLK11, PBX3, CASQ2, IRS1, MIR146A, ABCB1, UBQLN1, BACE1, APOBEC3G, ITGAV, CAPN1, CRABP2, MAP2K3, DNMT3A, BACH1, CISH, PTX3, MB, MIR504, REG1A,
BMP6, SHC1, TARDBP, CA9, PAPPA2, CCR7, CREB3L1, USP5, MICB, GSTT1, INPPL1, VIPR1, MIR140, IRAK1, GPR87, BACH2, CARD10, CD70, NF1, POLH, EDNRB, PTEN, PARP1, SCARA3, FCN1,
FGFR4, B3GNT8, RPS19, RORC, SDHB, SPATA2, CGB3, ZNF492, CHRNA9, HRH2, ADAMTS4, LYN, MSR1, HIC1, SOAT1, PKHD1, PSMB5, SELP, PRDX2, MAP2K1, PRKCE, NDRG1, MIR497, PPRC1, GCLC,
RHOB, CD14, MFN2, POLK, CCL19, THRB, LIMS1, RIN1, ADGRE5, MT-TL1, TRPC6, SNAI1, SSTR2, MIR155, FN1, TNFSF11, PIN1, ADRA2A, PIP4K2B, DPYD, TYMP, PRKAB1, NR1I3, PLAGL2, PCSK6,
DLL4, DEK, PSME2, INSM1, CTSD, GJA1, E2F2, HSH2D, NODAL, PAX7, CYP1A1, BCAS3, STIM1, GLO1, CYP2E1, LYZ, HRH1, EIF4EBP1, CALCR, ROR2, PTK7, MIR210, PAG1, KRT5, PXN,
PRMT6, FGFR3, PLCE1, SLC2A2, CD19, MAPK8, BCR, PIK3R1, DNAJB6, KCNJ10, MIR1228, MIR574, RASSF6, SLC19A2, ADORA2B, POSTN, CCN1, CYBB, CHAT, C5, CCR1, TOP2A, SCRIB, SLURP1, MIRLET7A2,
MIR192, QPCT, SERPINF2, UPF1, APAF1, RNF128, AMPD2, FOXL1, TSC22D3, NPPC, FA2H, RND3, MIR494, BAK1, ANG, ARNT, ARRB1, KIF2A, KRT13, IL7, TJP1, SRXN1, CALB2, BAD, AGTR1,
DYRK1B, UBAP1, ING4, MUC1, CREB3L2, RECK, COL7A1, ADM, CASP8, ESRRG, GFAP, LOXL1, MIR141, CASP4, SLC9A1, BMI1, SMAD7, DAPK1, TFEB, CEBPB, ELANE, IL2, BLNK, IFNW1, SMO,
VOPP1, TNFSF13B, TIAM1, MIR376C, EZR, MIR19A, TRPV3, MIR548M, IFT57, PHLPP1, EP300, PPP1R1B, OSTN, WIF1, UCHL3, MIR7-1, EIF2AK3, UCHL5, TRIM32, NECTIN1, HRAS, B3GAT1, CLDN4, CLDN6, ITGA2,
LILRB1, NBN, TNKS2, FCGR2A, TMPRSS2, AFM, TSHZ1, ATF2, ST8SIA4, ADAMTS2, CLCA1, NOTCH3, SRF, F3, CCN4, ARTN, NME2, MAP1LC3A, MRC2, ADCYAP1R1, RBP4, CCNE1, KCNN4, RUNX1, AOC3,
SFRP1, SCN3A, ANXA1, MIR1290, PLD1, MIR203A, E2F6, MIR21, RARB, HMGB2, HNF4A, PSAP, MTA3, PRKACA, AREG, CDKN3, AIM2, CDKN2B, FYN, CTH, HEPACAM, TNFSF9, CCL7, TBK1, HLA-A,
AGER, CYP3A4, PEBP1, BCL2A1, DPYSL3, PGD, PTGS2, BMP15, CD47, IL19, DPP4, MYLK, MET, SLC7A5, PAPPA, PSMB8, IRF8, PCNT, PRDX1, CBLB, MYH9, P2RX4, TP53, PAEP, CD109,
MMP8, MAP2K6, STAT2, MUC2, PSMB7, APC, SERPINB5, PKP1, RET, RETN, NR3C2, SPRY2, TNC, ERBB4, CAPN3, LEP, PTGS1, ST8SIA2, NCF1, HIRA, CAB39L, UGCG, HERPUD1, MAS1, FTMT,
TBX21, TIMP1, ACVRL1, CNR2, JAG1, BCL3, P2RY12, PLD2, MIR122, HLA-B, IL21, MME, NAMPT, PRKCH, SPINK1, AQP3, FOXA2, HSPA9, WNT5A, VDR, DMBT1, SRY, BRAF, SLC39A6, PDCD4,
TLN1, MIR99A, KIF3A, KIR2DL5A, APBB1, GPR34, RAP1A, TFE3, EHF, PANX2, PIK3CA, MEIS1, IL24, CENPH, NPC2, INPP5D, NOX1, PSMD10, IRAK3, EZH2, CMIP, ATF5, NCOA2, SLC2A10, MIR661,
DNASE1L2, PGR, LCN2, SLC39A14, MOV10, CRIPTO, PIM1, CYBA, EFEMP1, PDPK1, CDKN2D, IL12A, IL25, ITLN1, SQSTM1, TFRC, PPP3CA, BRCA1, RELB, DKK4, AICDA, PTP4A3, MIR18A, CHRNB2, BTC,
CACNA2D1, IL18BP, BMP4, IREB2, IFIH1, ABCC4, RELN, ENTPD5, LIF, CIP2A, MIR96, AHI1, BLM, TKTL1, PKP3, PCA3, RDX, ETFA, WNT16, SIRT3, MT3, RAF1, PURA, CCNT1, TRPA1,
MIR138-2, CD9, MMP26, KLK3, RPRM, PDE6B, GIPC1, GRIK1, SLAMF1, IFNE, MIR26B, PPP1R1C, EIF5A, CD24, LAMC2, FGF2, SLC12A2, IFI27, EPHA2, CYP27B1, MAPT, CD36, SPHKAP, MGAT3, LHCGR,
WNT7B, DBF4, DKK3, ABCG1, ITGAL, SP7, ALDH1A1, TRPM8, MIR433, ETV5, S1PR2, FOS, ITGB3, ACP3, PAWR, PEX5L, TLR4, HOXA11, ZNF366, FRAT2, SLC34A2, SLC52A1, CDK2, PRKDC, AOX1,
PPM1D, IGH, MIR31, ERP29, CTLA4, GRB10, SOX14, MAD2L1, CCK, MT1F, F2RL3, CD274, SEPTIN9, SET, ATP2A3, IRS2, IFNL3, MPO, PDZK1IP1, EGR1, FOLR1, PEPD, ASNS, SEMA3F, C1QBP,
TP73, MYOC, PSEN1, APP, MIR125A, SIX3, BIRC3, BCL6, MIR758, IL23A, TNFRSF9, REG4, CFL1, DUSP22, HES1, ADAM17, WNT1, HOXD10, SCD, ARHGEF12, LPL, ADAM28, DNMT1, ORAI1, CCNB1,
SLC10A2, MIR370, GATA4, MCAM, HSPA6, MIR151A, SMYD3, PDZK1, CAT, HSPB1, ADH1A, ITGA4, CDC25C, BDKRB1, EPO, CD44, CCNA1, ID2, LDHA, ACADS, PTGER4, TNFRSF8, PLCG1, ACER1, WNT11,
POLR1H, P2RY2, MIR101-1, WNT2B, CD80, HDGF, TBL1XR1, DNMT3B, KL, FERMT3, CHRM3, TGFB3, PLK3, TYK2, APOD, CLIC4, TNFRSF13B, MIR335, TXNDC5, IL6ST, POU4F1, MED23, CCL4, NR1I2, APLN,
ADRB1, MECOM, CDH3, ITGA3, FLT1, ALPG, TGFB1, MIR525, ADIPOQ, CXCL14, STK4, ANXA2, POLB, ALK, EPHX2, DYRK1A, MSN, SND1, SLC6A14, STAT6, PDPN, TFF2, WFS1, PIGR, LRP1,
MDK, HDAC3, C19orf33, S1PR3, OLR1, TMPRSS6, FAS, CDH2, GDF5, PLAT, FLT4, RAB4A, CLU, GDE1, RORA, HSD17B1, GSK3B, MIR195, TPM1, ADORA2A, COL1A2, MIR9-1, FSTL3, GCLM, OGT,
NOS2, HNF1B, PBX4, BCL10, RAPGEF3, TNFRSF10A, SRP72, ADAR, FST, PTP4A1, PTTG1, GNLY, LGALS8, ASCC3, BDNF, NTRK2, PLPP1, KDM3A, FADS2, IL18, FZD6, AGT, THBS1, TUBB3, FOXP3,
CHRNA4, STK24, CDH5, VEGFC, PDCD1, PFN1, ABCG2, DUSP6, MPL, ZAP70, DLGAP5, CCR3, HLA-DRA, JUP, ARFGEF2, BMPR1B, BGLAP, STX4, IL21R, SPTLC1, SRP9, MAD1L1, CDK5, ENC1, PROK1,
MAGI1, VHL, MIR221, FOXO1, MAOB, YY1, NCR1, MIR217, CTSK, P2RY1, CFTR, CHRNB4, HDAC4, PFKFB2, EDNRA, TNFSF15, GPR4, CRP, SLC22A1, MIR377, NTN1, STK11, MIR124-1, NFE2L2, PRMT5,
CALCRL, KLHDC8A, MIR34B, GTF2I, DIAPH1, MIR493, MIR29B1, RIC3, FCER2, IL4R, ACKR3, DERL1, SAPCD2, ENPP2, CCND3, MIR133A1, NMI, CA12, S100A7, ILF3, ZFX, ENO2, TAP1, ROCK1, EREG,
PSMD4, CD86, LAMB3, CD163, ULK2, KIT, CAMTA1, HAVCR1, DEFB4A, IKBKB, SLC25A4, NHEJ1, SLC22A11, S100A4, ANXA5, FPR2, DUSP23, MUC3A, MIR152, GSN, NLRP7, STAT5A, HSPD1, TLR7, ESRRA,
CLDN7, HMOX2, FASLG, SERPINE1, DRD2, RHOU, HSD17B10, PPARA, CREG1, ADRB2, AKT2, RPS6KB1, ADAMTS5, GBA1, DEGS2, MAPK9, MIR196B, MTR, PCDH7, FGFR2, NHERF1, FHIT, MSTN, TPM4, IL20,
SMARCA4, MCL1, MAF, BECN1, KLRB1, F2R, YWHAZ, MYO18B, CXCR3, PMAIP1, KLF11, ACSL3, CST3, SLPI, VAV1, KANK1, DKC1, ENHO, GPX1, LOXL2, NR1H3, SLC2A1, CD55, PSMB1, PDGFRB,
CYP19A1, LMO2, NR3C1, BBC3, MIR133B, SDC2, DHCR24, PBK, CXCL8, DNASE1, THBS2, ERG, NAB1, ATF6, ADRB3, SIRPA, PRKCA, CALR, PAX8, LGALS3, SLC5A5, CRIM1, ERCC4, TRPM6, HYAL1,
IHH, MGP, BIRC5, DCX, CYP2A6, ATP5IF1, IMPA2, NOTCH2, GRIA3, TUBB, LGALS9, RPS6KA5, GSTM1, GNE, PEG10, B4GALT1, HIF1A, DELEC1, HSD11B2, FOSL1, BSG, MBD1, MMP2, TRAF4, CHIT1,
KCNH2, HDAC1, NUP214, TRAF6, VEGFA, PLAUR, EPOR, MIR1256, DUSP14, PRSS3, COX17, HAVCR2, MT1E, ABCA1, CDC42, DUSP4, GATA1, BCL2L11, FGF7, CDK1, ICAM1, GLI1, CXCL1, SOCS1, SESN3,
HAMP, JAK2, TERF2, PLXNA2, MIR138-1, KCNN2, STAT5B, CDH13, TIMP3, SLC26A3, PPP1R15A, HOXC8, LY96, B3GNT2, MMP19, HIPK2, IFI30, ZC3H12A, SRPK1, HAS1, MAPK1, CCL18, CD151, PLEC, AURKB,
HTR2A, CGRRF1, CYP1B1, SOD1, NDRG2, TYR, TEK, MST1R, PSMC5, MIR34C, CCND2, CDK6, ATR, APLNR, SRD5A2, PIM2, MIR383, GAD1, CRTC2, SERPINA12, MSX2, MIR107, PTBP1, MIR216A, OSM,
IL1A, CXCL16, ABCC1, GPSM2, SLC2A3, CGB5, RSF1, NRG1, MIR142, SPAG5, FABP7, ERN1, IL6, ACTA2, VAV2, MMP1, MIR206, IKZF3, MYBL2, MTA1, NPPA, PPIB, STAT1, FAM20A, IL17A,
CD63, SLC6A6, GREM1, IL10, CD74, LCK, POLL, PPIA, TREM1, ITGAM, ATF4, MALAT1, AHR, MIR150, CAMK1, CEBPE, FXYD3, DUSP5, MIR193A, LEF1, TIA1, CSF2RB, SUZ12, ENG, RASSF1,
LOXL4, IL15, RXRA, BAX, AQP5, PRAME, CSF2, DUSP1, GSTP1, EIF2AK2, BAG3, MIR374A, GRIA2, MIR17, PECAM1, CHEK1, KLK1, FUS, HNF1A, CCND1, PPARD, MIR222, TLE4, GOLM1, CERS6,
POU1F1, AKR1C2, STMN1, FLT3, MAFG, CES1, ZEB2, NR4A1, YWHAG, TNFRSF10B, XRCC1, DRD1, CCKBR, SNORD71, MIR499A, AKR1B1, BIRC2, IL1B, NME1, WFDC2, SLC52A3, PTN, PML, ABL1, PYCARD,
PBX1, SLC18A3, SMAD5, LONP1, FAM3B, TPST2, ATP6V0A2, CASK, ADAMTS13, NGFR, HGF, RGCC, GMFB, SDK1, NPS, MIR30A, CHGA, NQO1, WNT4, GLI2, ARG1, DTNBP1, MIR143, MIRLET7A1, MIR181A1,
CDK9, KRAS, DEFA1, TOLLIP, QKI, KCNH1, TNNI2, NR0B1, NXNL1, ELAVL1, MYCN, TGFB2, HPGD, JAK1, DND1, GOLPH3, CORO1C, PDCD1LG2, USP2, AQP1, CR1, CRABP1, CD4, BAG1, PANX3,
CCDC88C, MIR181C, PIAS3, GNAI1, HYAL3, MT2A, TTR, MYL9, VEGFD, NR5A1, RBM4, F2RL1, ABCG8, TNFSF4, RBP1, CD177, RAB1A, NFATC2, NLRP3, IRF3, TP53AIP1, ID1, SIX1, HLA-C, TJP2,
MIR126, LTB4R, ABCC5, HECTD2, NCOR1, IL27, FAM3A, KRT81, CCL5, MIR15B, LGR4, FH, RAP1GDS1, CDKN1C, FBP1, CHKA, SH3GLB1, PPP1R13L, SELENOS, KRT4, PCSK1, MGMT, TNFSF12, MUC5B, APEX1,
MIF, CLEC4E, ADAM8, SALL4, TOP1, SRSF7, WNT2, PRKCD, MAFD2, PNPLA2, CRHR2, CSF3, JUNB, CX3CR1, TBXT, ERBB3, HLA-E, CD46, CASP1, PIK3CB, INHBA, PIK3CD, PPARGC1A, MAPK13, FBXO39,
MTTP, SENP1, MIR29C, ADORA3, CD99, KEAP1, USP18, STAT3, MIR675, CASP3, AKR1B10, KITLG, EIF4E, ALCAM, ARG2, CYP11B2, POU5F1, MEFV, XAF1, TWIST2, SMAD2, CD1D, KLF4, CYLD, LRIG1,
MIR218-1, MUC5AC, SEPHS2, PDE1B, FBXW7, CSF3R, KISS1, GADD45A, DIO3, MIR10B, GZMB, POT1, SLC26A7, TF, RACGAP1, SIM2, TCF3, NLRP1, PITX1, TCIM, SMAD3, DUX4L1, LRRK2, ZFPM2, MIR34A,
PELP1, PRKCB, MBD2, DDIT3, ASCL1, MALT1, KMT2A, HMOX1, KPNA2, AKR1C3, MUC16, NPM1, F2, MAT1A, PVR, EPAS1, RAB7A, CRYM, ELN, GDNF, MIR129-2, SPHK1, WT1, ALOX15, RCAN1,
IFNB1, ACHE, INHBB, MAT2A, EFNA1, RTN4, VCAM1, NFKBIA, CD28, CTSL, TNFRSF1A, MS4A1, CCR2, NCOA3, CDKN1B, DLK1, CHEK2, TXNIP, AKT1, TAC1, CDC25B, CRYAB, TPST1, IL17F, TNFRSF25,
GDF15, ZEB1, RUNX1T1, MIR214, CXXC4, CPE, ZBTB16, SIRT1, NR4A3, KLF6, VEGFB, S100A11, MIR202, PGF, ANGPT2, MIR483, PLA2G6, ITGB1, BRAP, IL11, RREB1, DDB2, TSPO, PNPT1, CREB1,
ATP2A1, TFF3, WRN, IL31RA, RHOC, SOX9, ABRA, NOTCH1, SLC30A10, KLF2, CAMK2A, PI3, CTCFL, NFIL3, MSLN, HCN1, DNAJC6, CENPF, PTPN11, AKR1C1, HLA-G, GPD2, COMMD5, SPDEF, RUNX2,
HK2, CD82, PIK3CG, KLF10, SMC1A, MAPK7, HSF1, LASP1, KDM4C, TRPV1, DUOXA2, CMKLR1, FLNA, ING2, SIRT6, SAMSN1, FCGR3A, MIR200A, SMPD1, UCP3, WNT5B, TP63, SNCA, SFN, ID3,
SNAI2, SREBF1, GNAS, MAPK8IP1, TGFBR1, IFITM1, LGR5, PIAS4, AGFG1, MIR24-1, TRIM22, CDC20, DDR1, KIN, DDIT4, CHRNA3, S1PR1, AQP4, INS, CCL8, CAV1, MIR205, SLC2A4, ST6GAL1, TBXAS1,
LTK, SLC19A3, FABP1, SELE, RAD51, E2F1, CELF1, MERTK, GADD45G, GRM5, CALCA, FASN, BATF2, YWHAH, SMPD3, DIXDC1, SMURF2, CD209, SHANK2, SFPQ, NR4A2, IL9, ITGAE, ATOH1, HDAC6,
DEFB1, NR0B2, RIPK2, HOXB5, GDF2, CXCR4, XRCC5, FTH1, TWIST1, KIF22, RRM2, SAT1, CHRNA7, CSNK2A1, MIR224, COPS5, H2AX, ULK1, KRT8, PKP2, CD38, LMNA, PRKCZ, TLR9, FGF1,
CD164, SCN8A, CXCR2, ZMPSTE24, NEK2, DKK2, CCL3L1, GPC3, MCM3AP, ST3GAL5, LY75, NFKB2, CLDN3, EGFR, FGF4, MIR148B, ANKHD1, PDE4B, MIR24-2, SERPINH1, CKLF, SELL, SSTR1, ACAN, TGFBR2,
MTF1, NAT1, MFGE8, TRIM21, HMGB1, CD40LG, TIMP4, ESR1, IFIT1, MIR183, ALOX5, NKX2-8, HSP90B1, LOX, CXCL10, TACR1, PLK1, STARD10, MIR185, GPC6, FNDC3B, CBX2, SFTPA1, MIR191, ATP2A2,
TRPM7
